SPATA2L (Homo sapiens): relations recorded in curated interaction databases

SPATA2L interacts with APBB2 (IntAct) [PMID 32814053]; APOE (IntAct) [PMID 32814053]; APP (IntAct) [PMID 32814053]; ATXN1 (IntAct) [PMID 32814053]; ATXN10 (IntAct) [PMID 32814053]; ATXN3 (IntAct) [PMID 32814053]; CAMK2D (IntAct) [PMID 29426014]; CEP128 (IntAct/BioGRID) [PMID 26638075]; CEP135 (IntAct/BioGRID) [PMID 26638075]; CYLD (IntAct/BioGRID) [PMID 19615732, 27591049, 31762063, 36180997]; DBH (IntAct) [PMID 32814053]; DCAF10 (BioGRID) [PMID 33961781]; ELAVL4 (IntAct) [PMID 32814053]; GFAP (IntAct) [PMID 32814053]; GPR37 (IntAct/BioGRID) [PMID 28298427]; GRB2 (IntAct/BioGRID) [PMID 28514442, 32296183, 33961781]; HTT (IntAct) [PMID 32814053]; JPH3 (IntAct) [PMID 32814053]; NCK2 (IntAct/BioGRID) [PMID 32296183]; NDRG1 (IntAct) [PMID 32814053]; NDUFV2 (IntAct) [PMID 32814053]; NOS3 (IntAct) [PMID 32814053]; PAGE5 (BioGRID) [PMID 33961781]; PARK7 (IntAct) [PMID 32814053]; PECAM1 (IntAct) [PMID 32814053].
SPATA2L interacts with PRKN (IntAct) [PMID 32814053]; RNF31 (BioGRID) [PMID 36180997]; TDP1 (IntAct) [PMID 32814053]; TNIP2 (IntAct/BioGRID) [PMID 30561431]; TRIM25 (BioGRID) [PMID 29117863]; XPO1 (BioGRID) [PMID 26673895].